Organism: Mus musculus
Source: miEAA, GO Annotations indirect mature

microRNAs (1):
mmu-miR-124-3p

microRNA set: phosphatidylcholine phospholipase C activity (GO:0034480)
